Phenotype: abnormal axon initial segment morphology
Species: Mus musculus
Database: Mouse Genome Informatics, Mammalian Phenotype annotations of single-gene genotypes
Description: any structural anomaly of the short unmyelinated axon segment adjacent to the cell soma where voltage gated channels accumulate and axon potential initiation usually occurs
Identifier: MP:0010733
Synonyms: abnormal AIS morphology
Parent terms: is a abnormal axon morphology

Genes whose perturbation gives this phenotype (5):
- Ecpas (Ecm29 proteasome adaptor and scaffold): Ecpas<em1Plch>/Ecpas<em1Plch> PMID:31910261
- Map1a (microtubule-associated protein 1 A): Map1a<tm1.2(KOMP)Mbp>/Map1a<tm1.2(KOMP)Mbp> PMID:25788676; Map1a<m1J>/Map1a<m1J> PMID:25788676
- Mtcl1 (microtubule crosslinking factor 1): Mtcl1<Gt(AT0556)Wtsi>/Mtcl1<Gt(AT0556)Wtsi> PMID:28283581
- Sptan1 (spectrin alpha, non-erythrocytic 1): Sptan1<Gt(RRQ171)Byg>/Sptan1<Gt(RRQ171)Byg> PMID:22632975
- Tmem106b (transmembrane protein 106B): Tmem106b<em1Damme>/Tmem106b<em1Damme> PMID:32160553
